Phenotype: cytoplasmic microtubule formation from nuclear microtubules following nuclear envelope breakthrough
Species: Schizosaccharomyces pombe
Database: PomBase single-locus phenotype annotations
Description: A cellular process phenotype observed in the vegetative growth phase of the life cycle in which cytoplasmic microtubules are formed by the extension of existing nuclear microtubules through a puncture in the nuclear envelope. Normally, cytoplasmic microtubules are nucleated from microtubule organizing centers in the cytoplasm.
Identifier: FYPO:0004728
Synonyms: cytoplasmic microtubule formation from nuclear microtubules following nuclear envelope breakthrough during vegetative growth
Parent terms: is a cytoplasmic microtubule formation from nuclear microtubules

Genes whose perturbation gives this phenotype (1):
- mto1 (gamma tubulin complex linker Mto1): mto1delta (deletion, microscopy) PMID:15772152
